ZNF840P (Homo sapiens): relations recorded in curated interaction databases

ZNF840P interacts with PRKDC (IntAct/BioGRID) [PMID 30021884].